Organism: Homo sapiens
Source: Enrichr library Reactome 2022
Set type: genes taking part in a curated pathway
Resource: https://reactome.org/download-data

Genes (545):
PRNP, AP2A2, CD72, CACNA1H, MYH14, RPS23, MYH10, ACTR3, PIGU, VPS72, SDCBP, COL4A5, APH1B, PIK3R1, RPS4X, PAK4, FRS2, GRB10, ADAM10, SCN8A, POTEF, SHC3, RPS8, RPL35, DOK6,
UNC5A, MAPK1, ROBO1, GAP43, CAP1, RPL30, NCAM1, AP2A1, NTN4, RNPS1, NCSTN, SPTB, SPTBN4, COL6A6, MAPK3, RPS4Y1, DOK2, ITGB1, RPS24, PITPNA, GJB1, CACNB3, GFRA3, PDLIM7, MYL9,
PSMC5, FARP2, EPHA1, CSNK2B, PIP5K1C, TRPC1, UBA52, UPF3B, PSMB8, SLIT2, ITGA2B, TRPC3, ARHGAP39, RHOA, DPYSL2, DPYSL4, RNASE1, RPL23A, GPC1, MAPK14, SCN4A, PLXNA4, PLPPR3, ALCAM, UPF3A,
DCX, RPL22, CLTA, RPS13, UTRN, CACNB1, CACNB4, RPL37A, PSEN2, COL4A3, RPS27L, PSMD9, RPS2, RPL41, CACNB2, HSP90AA1, PSMB7, NAB1, EPHB1, PSMC6, DNM2, NCAN, EPHA7, TRPC5, CUL2,
UBB, PIK3CB, COL6A5, PSMD13, LAMA2, CNTN2, RPL14, CACNA1G, CACNA1D, USP33, LAMC1, RPS6KA2, SEMA6D, RPS6KA6, NRAS, GSPT1, RPL9, RRAS, EPHB3, ARPC4-TTLL3, RPS12, MAPK8, ST8SIA4, PSMC1, RPLP1,
RPL32, ROCK1, NGEF, YAP1, POU3F1, SPTA1, RPL7, SYNGAP1, EPHA6, SCN10A, RPL36, RPS15, FAU, RND1, PLXNA3, CDK5R1, EPHA3, ITGA2, HJV, ELOC, PSMD6, PIK3R2, PSME2, EFNA2, PTPN11,
SLIT3, PIK3R3, RPL21, ARPC3, ARHGAP35, HSPA8, RPL35A, PSPN, RPL3, HRAS, PLXNA1, PPP3CB, ACTG1, TRPC4, LAMB1, HDAC2, RPS21, PRKCA, ADGRG6, DSCAM, COL6A1, UBC, PSENEN, GPRIN1, ABL2,
ITGA10, LDB2, EIF4G1, COL6A3, MSN, NUMB, DOK5, SEMA3A, COL9A3, SHTN1, RPL38, SHANK3, LHX9, PSMD4, PSMC4, EFNA1, PSME3, RGMA, RPS3, LIMK1, RPL7A, PSMD12, DSCAML1, NRTN, MYL12A,
AKAP5, PSMF1, CNTNAP1, PSMA6, RPL18, RPS6KA5, CLASP2, CACNA1C, KIF4A, LIMK2, SEMA6A, RHOC, RPL26, PSMB4, PSMD5, FES, MYL12B, ARHGEF7, RPS6KA1, RPS4Y2, AP2M1, SCN1A, NAB2, RPL22L1, LYPLA2,
PTK2, RPS6KA3, PSMB11, ABLIM3, SCN5A, PSMD3, GRIN2B, CLTCL1, NEO1, RET, SDC2, PSMA8, ITGA5, CACNA1S, RPS28, ITSN1, PTPRA, MMP2, EPHB2, SCD5, ACTR2, RPL15, EPHA5, SCN1B, RPS16,
SCN7A, ITGAV, RPL18A, RPS27, ANK1, RPL3L, RANBP9, SCN4B, ZSWIM8, CXCR4, ITGB3, TRPC7, COL4A2, RPL39, RPL8, SIAH1, PSMB3, TIAM1, RPS10, AP2B1, ERBB2, HMGCR, CLTC, MAP2K1, RSL24D1,
DNAAF3, EFNA4, EPHA4, RPS17, EPHB4, PLXNA2, ROBO3, MAPK7, ARPC2, FYN, SMARCA4, CREB1, RPS20, SPTBN5, RPL23, LAMA1, SCN2B, ELOB, RPL4, RPS5, EFNB1, SEMA5A, MPP3, ARHGEF12, KCNQ3,
GRB7, SCN3B, SRC, PFN1, SCN11A, SOS2, DPYSL3, PSMD14, MSI1, PSMA7, RAP1GAP, RPL12, PFN2, TRIO, DNM3, TMPRSS4, ROBO2, RPS14, MAPK13, BUB1B-PAK6, LLGL1, RPL27, RPS3A, MAG, SPTBN2,
MYL6, ADGRV1, RPL29, GFRA1, RPS27A, PSMD10, PSMA2, SRGAP2, RPL36AL, ETF1, WWTR1, ARPC1A, SOS1, NRP2, ROCK2, COL9A1, PIK3CA, AGAP2, GRB2, CNTN6, VAV2, RPL27A, VAV3, IRS2, MRPL13,
MAP2K2, PABPC1, RPS7, VASP, RPS6KA4, DOK4, EIF4A3, CNTN1, ABLIM2, RPS6, CLASP1, SRGAP1, DOK1, POU3F2, GAB2, ARHGEF28, DRP2, DCC, PSMD11, RPL26L1, PRKCQ, CRMP1, HOXA2, EPHA2, COL9A2,
GDNF, NFASC, DLG1, MYO9B, ARPC5, FGFR1, NRP1, UNC5D, PSMA1, GFRA2, CLTB, PSMB9, PSMA4, SCN2A, CDK5, SREBF2, EVL, SPTAN1, RPL5, PSMD7, RPL34, FLRT3, SPTBN1, TRPC6, SCN9A,
TREM2, SCN3A, DPYSL5, PLXNB1, PSME4, PSMA3, PSMB1, PRX, RDX, RPL19, MAGOHB, LHX4, NCK2, RPL36A, COL6A2, APH1A, KCNQ2, SEMA4D, RPS11, KALRN, MAPK12, EPHB6, CXCL12, CASC3, RBX1,
UNC5C, ARHGEF11, EZR, HSP90AB1, SHC1, RBM8A, AGRN, SEMA3E, SOX10, NCBP2, ENTHD1, AP2S1, ANK3, MAPK11, RPL11, RPL10L, GSPT2, PLCG1, ARTN, PRKACB, TYROBP, RPL13A, PXMP2, ST8SIA2, RPL31,
RPLP2, COL4A1, SEMA7A, PSMC2, ARPC1B, EPHA10, EGFR, DOCK1, LHX3, MAGOH, PSMB5, EFNA3, PSEN1, SIAH2, PLXNB3, NCBP1, NELL2, LHX2, CSNK2A2, RPS15A, MYH11, ABL1, CHL1, RHOB, EPHA8,
PSMA5, EFNB2, COL4A4, GIT1, MYO10, SH3GL2, PKN1, RPLP0, PRKAR2A, RNMT, EFNA5, SEM1, PSMD8, RPS25, PSMD2, ITGA9, GFRA4, RPS29, WASL, RPS9, NCK1, GSK3B, ANK2, RPL28, RPL37,
EGR2, RGMB, DAG1, LYN, ENAH, CLSTN1, NRCAM, SEMA4A, ITGA1, TEAD1, TLN1, RPL10A, RPL39L, VLDLR, UPF2, NTN1, MYH9, EFNB3, CD24, PLXND1, RELN, UNC5B, RPS19, CDC42, PSMC3,
PSMB10, PTPRC, DNM1, YES1, PSMB2, ABLIM1, MMP9, PKN2, RPL6, PLXNC1, ISL1, CYP51A1, PSMB6, RPSA, SH3KBP1, PRKACG, MPZ, L1CAM, PSME1, KIF4B

Gene set: Nervous System Development R-HSA-9675108
